Organism: Homo sapiens
Source: Enrichr library Jensen TISSUES
Set type: genes or proteins expressed in a tissue or cell type
Resource: http://tissues.jensenlab.org/

Genes (26):
SH3BP5 TRDN HMGCS1 GOLGB1 ACACA ELAC1 MIXL1 RAB3D PARL HMGCL FFAR3 SLC16A1 APOBEC3C SCD PC ZSWIM2 OMD TMEM68 TNFRSF17 18S MTHFD1L PLAC8 HMGCS2 HP ATE1
USE1

Gene set: Rumen
